Disease: Vasogenic Brain Edema
Species: Homo sapiens
Database: DisGeNET, all sources
UMLS: C0750969
Class: Pathologic Function

Score 0.3 or more (8):
MMP9, MYLK, NOS2, PLAU, S100B, TNF, NTN1, MYL9
